Organism: Homo sapiens
Source: DSigDB
Evidence: text mining of abstracts

Genes named with it (5):
- ACSM3 (acyl-CoA synthetase medium chain family member 3): PMID 22528277, 22160865, 21125473, 24323299, 22152574
- CACNA1S (calcium voltage-gated channel subunit alpha1 S): PMID 21374965, 23656469, 20861490, 22366846, 24825168, 23619034
- CYGB (cytoglobin): PMID 20824619, 22491658, 20636876, 21372538, 20067464
- INS (insulin): PMID 19959966, 20636876, 24473561, 24506535, 23071106
- SLC25A20 (solute carrier family 25 member 20): PMID 20636876, 21918167, 24473561, 21793331, 23291720

Compound: nicardipine
